Organism: Homo sapiens
Source: ChEA3 tissue library, brain
Content: genes co-expressed with the factor in samples of this tissue

Co-expressed genes (300):
EFCAB6 KLRD1 KCNK6 TEX28 IKZF3 RP11-449I17.9 PDE6A OR51V1 ZC3H11D RP11-68E19.1 SLFN12L CYB5R5 ZNF266 TNFRSF9 ZNF554 RDH16 TCAF2 RP11-307A17.2 TOGARAM2 RP11-15G8.1 ABHD17AP9 OLA1P3 ATP10B FAM106DP HCAR1
C4BPB KIR3DX1 KRT18P37 RASEF MYLK3 RP11-554D14.1 SLC14A2 JCHAINP1 MTRFR TMEM236 RP11-153M7.3 GGT6 PARP15 EYS C20orf141 ANKRD20A10P GALR1 CCDC125 TRIM40 GADL1 LINC02898 POLR2J3 CTD-3105H18.5 RP11-94P14.1 HTN1
RP1-76C18.1 AC117490.2 KYNU AC079354.6 TPH2 CYSLTR1 NIBAN3 HNRNPA1P54 CFAP69 WFDC1 CATSPERB RP11-749H20.3 RP11-440D17.6 ARHGAP15 ACOT11 SAMD5 MTNR1B HELB GPATCH2L ALPK1 OR10X1 NXNL2 SIGLEC10 RP11-568K15.1 AL023806.1
PKD1L2 NANOG PRDM7 TECRL KCNE4 CASP10 REXO1L1P SPATA31E3P C1orf167 CTCFL CRACR2A MYOM3 ZNF471 TMEM212 ZNF665 TCF23 S100G AL365202.1 RP11-10O17.1 TIGD1 INSL6 TGIF2P1 HSD17B2 RP11-484L7.2 POTEC
CLN5 SLC30A2 PTPN7 TRIM72 P2RX4 C4orf36 FCRL5 LDHAL6CP CA5A SNX29P2 PLA2G4D RPL31P60 AKR1B15 NDUFA3P4 PRRG4 FCAR CYP3A5 SLC22A25 ZNF969P C5AR2 CTD-2554C21.2 ADH4 CNKSR3 RBM6 GPX5
ZNF716 ERVW-1 TMPRSS4 RP3-492P14.2 TRAPPC3L PCDHA4 DYNAP PTBP2 KCNA7 SACK1F IL12RB1 SPATA6L DELEC1 FAM228B CATSPERG RP11-286N22.8 F2RL3 ADGRF1 ANKLE1 RNF125 TRIM73 EPPIN DGKA CLCN3P1 LGSN
UGT2A1 GTF2IP7 RP11-536C10.3 SEC14L6 CA5B RP11-169L17.3 NCMAP ZBTB8B GSTO2 ASB3 CHST12 WDPCP RP5-1000K24.2 AMD1P4 DAPK2 SPDYE16 ZNF26 CCL28 STAG3L3 MEIOC INTU SLC25A45 CABP4 CCDC122 FBXO48
HERC2P5 PLA2G7 MPV17L RPS6KA5 C2CD3 MORC4 HERC2P8 CLN3 CFLAR RP11-124L9.2 CCDC38 CHP2 SHISAL2A FRK LRRC74B TOR1AIP2 HTRA4 DUOX1 ACKR2 RP11-61F5.1 ZNF562 GYG2P1 AC008072.1 PTGIR MARCKSL1P2
TMEM182 ASTN2 ADGRE2 RP11-515E23.1 SERPINA10 LRRC37A2 TSPAN10 SLC5A1 WTIP FYB2 ATP6V0D2 PLEKHA5 LHFPL5 UGT1A1 SPN CTD-2206N4.4 AC004076.7 NOTO TSLIG3C SPDYE1 SHISA9 MYCBPAP EFCAB3 GLB1L3 MR1
ZNF225 XAF1 OPRD1 ANKS4B SPTLC3 INTS6 CIROZ TMEM40 AP002962.1 ACSM2A MTO1 GSDMA DMRT1 GCSAML RBBP8P1 SLC9A4 TPTEP1 GNRHR2 CCDC169 KLRK1 NUGGC GIPR CASP14 IGFL2 RP11-386I23.1
HTN3 C2orf81 FAM241A SLC15A1 ZNF674 ZNF121 CYP1A2 SNRPCP13 ABCC9 POU2F3 EFCAB5 RP11-646I6.3 RP11-455G16.1 NPFFR1 NPAP1 ZNF556 FBXO15 CATIP ZNF519 ATP8B3 ZC3H12D ALG11 RCC2P7 MTPAP STAG3L2
CSPG4P12 SFT2D2 SULT1B1 ZNF814 L2HGDH CCN5 ABCA6 SPIB MRPS17P1 SAG SLC35A3 POU2AF1 SPDYE4 ZNF774 ZNF793 LY9 GTSF1 MCOLN2 ANKRD10 SCART1 GABPB2 CFAP221 NOS1 TBC1D32 TAS2R4

Transcription factor: HINFP (histone H4 transcription factor)
